# PD230839

Organism: Homo sapiens
Source: Probes & Drugs

Targets (5):
- MEN1 (menin 1): biochemical pActivity 4.6
- KMT2A (lysine methyltransferase 2A): biochemical pActivity 4.6
- RORC (RAR related orphan receptor C): biochemical pActivity 5.25
- FBXO3 (F-box protein 3): biochemical pActivity 5.35
- FFP: biochemical pActivity 4.5
